Organism: Homo sapiens
Source: Enrichr library PFOCR Pathways 2023
Set type: genes read from a pathway figure of a published paper
Resource: https://pfocr.wikipathways.org/

Genes (9):
ATG12 FOXO4 BNIP3 NOD1 BCL6 IKBKB BIRC2 GADD45B BCL2

Set: PMC7658535 F7
Study: PMC7658535
